negative regulation of interleukin-17 production
Homo sapiens, Harmonizome dataset GO Biological Process Annotations

Any process that stops, prevents, or reduces the frequency, rate, or extent of production of any member of the interleukin-17 family of cytokines. (Gene Ontology, GO_0032700)

Link: http://amigo.geneontology.org/amigo/term/GO:0032700
Set type: biological process
Association: gene-biological process associations from curated gene annotations
Measurement: association by literature curation

Genes (11):
FOXP3, IFNG, IL12A, IL12B, IL36RN, NCKAP1L, PRNP, TLR2, TLR4, TNFSF4, TUSC2
